# positive regulation of fatty acid beta-oxidation

Organism: Arabidopsis thaliana
Source: Gene Ontology annotations
Aspect: biological process
Evidence codes: IMP mutant phenotype

Any process that activates or increases the frequency, rate or extent of fatty acid beta-oxidation.

Genes annotated directly (2):
- PP2A-2 (protein phosphatase 2A-2): involved in, IMP PMID:25489022
- AT1G13460 (Protein phosphatase 2A regulatory B subunit family protein): involved in, IMP PMID:25489022

Identifier: GO:0032000
Synonyms: up regulation of fatty acid beta-oxidation; up-regulation of fatty acid beta-oxidation; upregulation of fatty acid beta-oxidation
Parent terms: is a regulation of fatty acid beta-oxidation; is a positive regulation of fatty acid oxidation; is a positive regulation of lipid catabolic process
Regulates: positively regulates fatty acid beta-oxidation
